Set: 11559565-Table2
Species: Homo sapiens
Database: Harmonizome dataset GeneSigDB Published Gene Signatures
Study: PMID:11559565
Link: http://genesigdb.org/genesigdb/signaturedetail.jsp?signatureId=11559565-Table2
Set type: PubMedID
Association: gene-PubMedID associations by PubMedID of publication reporting gene signature
Measurement: association by data aggregation

Genes (47):
GAS1, MYBL2, POLD2, GDF15, UBE2S, FUS, CALD1, FOXM1, MCM7, TSFM, TNC, KPNA2, MYLK, RFC4, IGFBP2, TUBB3, HSPB1, FLNA, MCM2, PCNA, TUBG1, GPR37, CA2, UBE2C, LY6E,
TOP2A, VCAM1, TYMS, MDK, TXN, AMH, CDK4, NRGN, SDC1, CDC20, MCM6, H2AC6, CDKN3, NUDT1, TGFBI, CKS2, BIRC5, H4C15, FOXG1, RAPGEF5, MEST, ODC1
